Organism: Homo sapiens
Source: CellMarker 2.0
Tissue: Fetal gonad
Condition: normal

Marker genes (412):
- AAGAB: single-cell sequencing (PMID 28457750)
- AAMDC: single-cell sequencing (PMID 28457750)
- ABCE1: single-cell sequencing (PMID 28457750)
- ABHD12: single-cell sequencing (PMID 28457750)
- ABHD13: single-cell sequencing (PMID 28457750)
- ACACA: single-cell sequencing (PMID 28457750)
- ACSF2: single-cell sequencing (PMID 28457750)
- ACSS3: single-cell sequencing (PMID 28457750)
- ACTR3B: single-cell sequencing (PMID 28457750)
- ADAMTS14: single-cell sequencing (PMID 28457750)
- ADCY7: single-cell sequencing (PMID 28457750)
- ADISSP: single-cell sequencing (PMID 28457750)
- ADNP2: single-cell sequencing (PMID 28457750)
- ADPGK: single-cell sequencing (PMID 28457750)
- AGL: single-cell sequencing (PMID 28457750)
- AGPAT1: single-cell sequencing (PMID 28457750)
- AIFM1: single-cell sequencing (PMID 28457750)
- AK1: single-cell sequencing (PMID 28457750)
- ALAS1 (5'-aminolevulinate synthase 1): single-cell sequencing (PMID 28457750)
- ALCAM: single-cell sequencing (PMID 28457750)
- ALDH1B1: single-cell sequencing (PMID 28457750)
- ALDOC (aldolase, fructose-bisphosphate C): single-cell sequencing (PMID 28457750)
- AMT: single-cell sequencing (PMID 28457750)
- ANGEL1: single-cell sequencing (PMID 28457750)
- ANKRD39: single-cell sequencing (PMID 28457750)
- ANPEP (alanyl aminopeptidase, membrane): single-cell sequencing (PMID 28457750)
- AP2B1: single-cell sequencing (PMID 28457750)
- AP4B1: single-cell sequencing (PMID 28457750)
- APBB2: single-cell sequencing (PMID 28457750)
- APH1B: single-cell sequencing (PMID 28457750)
- APOC1: single-cell sequencing (PMID 28457750)
- APOE: single-cell sequencing (PMID 28457750)
- ARCN1: single-cell sequencing (PMID 28457750)
- ARHGAP5: single-cell sequencing (PMID 28457750)
- ASPH: single-cell sequencing (PMID 28457750)
- ATAD2B: single-cell sequencing (PMID 28457750)
- ATRNL1: single-cell sequencing (PMID 28457750)
- B3GALNT2 (beta-1,3-N-acetylgalactosaminyltransferase 2): single-cell sequencing (PMID 28457750)
- BACE1 (beta-secretase 1): single-cell sequencing (PMID 28457750)
- BAHD1: single-cell sequencing (PMID 28457750)
- BCL7A: single-cell sequencing (PMID 28457750)
- BICC1: single-cell sequencing (PMID 28457750)
- BNIP3: single-cell sequencing (PMID 28457750)
- BPNT2: reported as IMPAD1; single-cell sequencing (PMID 28457750)
- BRD3: single-cell sequencing (PMID 28457750)
- BTN3A2: single-cell sequencing (PMID 28457750)
- C10orf95-AS1 (C10orf95 antisense RNA 1): reported as RPARP-AS1; single-cell sequencing (PMID 28457750)
- C19orf48P: single-cell sequencing (PMID 28457750)
- C1orf53: single-cell sequencing (PMID 28457750)
- C1QBP (complement C1q binding protein): single-cell sequencing (PMID 28457750)
- CAMK1D: single-cell sequencing (PMID 28457750)
- CAMKK2 (calcium/calmodulin dependent protein kinase kinase 2): single-cell sequencing (PMID 28457750)
- CARD16: single-cell sequencing (PMID 28457750)
- CASK: single-cell sequencing (PMID 28457750)
- CASP4: single-cell sequencing (PMID 28457750)
- CAV2: single-cell sequencing (PMID 28457750)
- CCDC124: single-cell sequencing (PMID 28457750)
- CCDC25: single-cell sequencing (PMID 28457750)
- CCDC86: single-cell sequencing (PMID 28457750)
- CCT8: single-cell sequencing (PMID 28457750)
- CD320: single-cell sequencing (PMID 28457750)
- CD9: single-cell sequencing (PMID 28457750)
- CDH11: single-cell sequencing (PMID 28457750)
- CDK4: single-cell sequencing (PMID 28457750)
- CDK6: single-cell sequencing (PMID 28457750)
- CDKN1C: single-cell sequencing (PMID 28457750)
- CDON (cell adhesion associated, oncogene regulated): single-cell sequencing (PMID 28457750)
- CEP135: single-cell sequencing (PMID 28457750)
- CFAP97: single-cell sequencing (PMID 28457750)
- CHLSN: single-cell sequencing (PMID 28457750)
- CHP1: single-cell sequencing (PMID 28457750)
- CHUK: single-cell sequencing (PMID 28457750)
- CIBAR1: reported as FAM92A1; single-cell sequencing (PMID 28457750)
- CILP: single-cell sequencing (PMID 28457750)
- CLCN2: single-cell sequencing (PMID 28457750)
- CMSS1: single-cell sequencing (PMID 28457750)
- COA4: single-cell sequencing (PMID 28457750)
- COL11A1: single-cell sequencing (PMID 28457750)
- COL6A1: single-cell sequencing (PMID 28457750)
- CPED1: single-cell sequencing (PMID 28457750)
- CTNNAL1: single-cell sequencing (PMID 28457750)
- CTNS: single-cell sequencing (PMID 28457750)
- CTPS1: single-cell sequencing (PMID 28457750)
- CXCR4: single-cell sequencing (PMID 28457750)
- CXXC1: single-cell sequencing (PMID 28457750)
- CYB5A: single-cell sequencing (PMID 28457750)
- CYC1: single-cell sequencing (PMID 28457750)
- CYP17A1: single-cell sequencing (PMID 28457750)
- DANCR: single-cell sequencing (PMID 28457750)
- DCAKD: single-cell sequencing (PMID 28457750)
- DCUN1D5: single-cell sequencing (PMID 28457750)
- DCXR: single-cell sequencing (PMID 28457750)
- DDX19B: single-cell sequencing (PMID 28457750)
- DEPTOR: single-cell sequencing (PMID 28457750)
- DIRAS3: single-cell sequencing (PMID 28457750)
- DNAJC30 (DnaJ heat shock protein family (Hsp40) member C30): single-cell sequencing (PMID 28457750)
- DNALI1: single-cell sequencing (PMID 28457750)
- DNTTIP1 (deoxynucleotidyltransferase terminal interacting protein 1): single-cell sequencing (PMID 28457750)
- DPP9: single-cell sequencing (PMID 28457750)
- DSEL (dermatan sulfate epimerase like): single-cell sequencing (PMID 28457750)
- DYM: single-cell sequencing (PMID 28457750)
- EARS2: single-cell sequencing (PMID 28457750)
- EFNB1: single-cell sequencing (PMID 28457750)
- EIF5A: single-cell sequencing (PMID 28457750)
- ELAC1: single-cell sequencing (PMID 28457750)
- EMID1: single-cell sequencing (PMID 28457750)
- ENG: single-cell sequencing (PMID 28457750)
- ENTR1: reported as SDCCAG3; single-cell sequencing (PMID 28457750)
- EPHX1: single-cell sequencing (PMID 28457750)
- EPSTI1: single-cell sequencing (PMID 28457750)
- ESF1: single-cell sequencing (PMID 28457750)
- ETFB: single-cell sequencing (PMID 28457750)
- EXOC3L1: single-cell sequencing (PMID 28457750)
- EXTL2: single-cell sequencing (PMID 28457750)
- FAHD1 (FAH domain containing oxaloacetate decarboxylase 1): single-cell sequencing (PMID 28457750)
- FAM110A: single-cell sequencing (PMID 28457750)
- FAM117B: single-cell sequencing (PMID 28457750)
- FCHO1: single-cell sequencing (PMID 28457750)
- FGFR4: single-cell sequencing (PMID 28457750)
- FKBP1A: single-cell sequencing (PMID 28457750)
- FKBP4: single-cell sequencing (PMID 28457750)
- FOXS1 (forkhead box S1): single-cell sequencing (PMID 28457750)
- FSD1L: single-cell sequencing (PMID 28457750)
- GADD45A (growth arrest and DNA damage inducible alpha): single-cell sequencing (PMID 28457750)
- GALE: single-cell sequencing (PMID 28457750)
- GALM: single-cell sequencing (PMID 28457750)
- GALNS (galactosamine (N-acetyl)-6-sulfatase): single-cell sequencing (PMID 28457750)
- GATAD2A: single-cell sequencing (PMID 28457750)
- GHR: single-cell sequencing (PMID 28457750)
- GLIDR: single-cell sequencing (PMID 28457750)
- GLRX: single-cell sequencing (PMID 28457750)
- GNG12 (G protein subunit gamma 12): single-cell sequencing (PMID 28457750)
- GOLGA3: single-cell sequencing (PMID 28457750)
- GOLM1: single-cell sequencing (PMID 28457750)
- GOLT1B: single-cell sequencing (PMID 28457750)
- GPATCH2: single-cell sequencing (PMID 28457750)
- GPHN: single-cell sequencing (PMID 28457750)
- GPR155: single-cell sequencing (PMID 28457750)
- GRPEL1: single-cell sequencing (PMID 28457750)
- GSTA1: single-cell sequencing (PMID 28457750)
- GSTA3: single-cell sequencing (PMID 28457750)
- GUSBP1: single-cell sequencing (PMID 28457750)
- H2AC25: reported as HIST3H2A; single-cell sequencing (PMID 28457750)
- HDHD5: reported as CECR5; single-cell sequencing (PMID 28457750)
- HHIP: single-cell sequencing (PMID 28457750)
- HHIP-AS1: single-cell sequencing (PMID 28457750)
- HNRNPAB: single-cell sequencing (PMID 28457750)
- HS3ST1: single-cell sequencing (PMID 28457750)
- HSD11B1L: single-cell sequencing (PMID 28457750)
- HSD17B10: single-cell sequencing (PMID 28457750)
- HSD3B2: single-cell sequencing (PMID 28457750)
- HSPA12A: single-cell sequencing (PMID 28457750)
- HSPB6: single-cell sequencing (PMID 28457750)
- HSPD1: single-cell sequencing (PMID 28457750)
- HSPE1: single-cell sequencing (PMID 28457750)
- IFI27: single-cell sequencing (PMID 28457750)
- IGF2BP2: single-cell sequencing (PMID 28457750)
- IGFBP2: single-cell sequencing (PMID 28457750)
- IKZF4: single-cell sequencing (PMID 28457750)
- IL6ST (interleukin 6 cytokine family signal transducer): single-cell sequencing (PMID 28457750)
- IMPDH2 (inosine monophosphate dehydrogenase 2): single-cell sequencing (PMID 28457750)
- INSL3: single-cell sequencing (PMID 28457750)
- INTS7: single-cell sequencing (PMID 28457750)
- INTS8: single-cell sequencing (PMID 28457750)
- IPO7: single-cell sequencing (PMID 28457750)
- JAG1 (jagged canonical Notch ligand 1): single-cell sequencing (PMID 28457750)
- KATNB1: single-cell sequencing (PMID 28457750)
- KCNMB2: single-cell sequencing (PMID 28457750)
- KCNMB4: single-cell sequencing (PMID 28457750)
- KLHL5: single-cell sequencing (PMID 28457750)
- LAMA4: single-cell sequencing (PMID 28457750)
- LAMB1: single-cell sequencing (PMID 28457750)
- LAP3: single-cell sequencing (PMID 28457750)
- LEMD1-AS1: single-cell sequencing (PMID 28457750)
- LINC01116 (long independently transcribed non-coding RNA 1116): single-cell sequencing (PMID 28457750)
- LOC100506302: single-cell sequencing (PMID 28457750)
- LOC102606465: single-cell sequencing (PMID 28457750)
- LOC339803: single-cell sequencing (PMID 28457750)
- LRP3: single-cell sequencing (PMID 28457750)
- LRRC58: single-cell sequencing (PMID 28457750)
- LYPLA2: single-cell sequencing (PMID 28457750)
- MAD1L1: single-cell sequencing (PMID 28457750)
- MAFB: single-cell sequencing (PMID 28457750)
- MANBA: single-cell sequencing (PMID 28457750)
- MAP3K20: reported as ZAK; single-cell sequencing (PMID 28457750)
- MATN2: single-cell sequencing (PMID 28457750)
- MBOAT1: single-cell sequencing (PMID 28457750)
- MCCC1: single-cell sequencing (PMID 28457750)
- MCRIP2: reported as FAM195A; single-cell sequencing (PMID 28457750)
- ME3 (malic enzyme 3): single-cell sequencing (PMID 28457750)
- MGARP: single-cell sequencing (PMID 28457750)
- MOB1A: single-cell sequencing (PMID 28457750)
- MPC2: single-cell sequencing (PMID 28457750)
- MPV17: single-cell sequencing (PMID 28457750)
- MRPL13: single-cell sequencing (PMID 28457750)
- MRPL15: single-cell sequencing (PMID 28457750)
- MRPL41 (mitochondrial ribosomal protein L41): single-cell sequencing (PMID 28457750)
- MRPS16 (mitochondrial ribosomal protein S16): single-cell sequencing (PMID 28457750)
- MRPS9: single-cell sequencing (PMID 28457750)
- MTCH2: single-cell sequencing (PMID 28457750)
- MTFP1: single-cell sequencing (PMID 28457750)
- MTHFD2: single-cell sequencing (PMID 28457750)
- MYOM2: single-cell sequencing (PMID 28457750)
- NAA10: single-cell sequencing (PMID 28457750)
- NAALAD2 (N-acetylated alpha-linked acidic dipeptidase 2): single-cell sequencing (PMID 28457750)
- NADSYN1: single-cell sequencing (PMID 28457750)
- NAPB: single-cell sequencing (PMID 28457750)
- NCLN: single-cell sequencing (PMID 28457750)
- NDFIP1: single-cell sequencing (PMID 28457750)
- NDUFAF6: single-cell sequencing (PMID 28457750)
- NETO2: single-cell sequencing (PMID 28457750)
- NEURL4: single-cell sequencing (PMID 28457750)
- NFKB1: single-cell sequencing (PMID 28457750)
- NIT2: single-cell sequencing (PMID 28457750)
- NME1: single-cell sequencing (PMID 28457750)
- NNT: single-cell sequencing (PMID 28457750)
- NOL8: single-cell sequencing (PMID 28457750)
- NOP16: single-cell sequencing (PMID 28457750)
- NR5A1: single-cell sequencing (PMID 28457750)
- NUP107: single-cell sequencing (PMID 28457750)
- NXPE3: single-cell sequencing (PMID 28457750)
- ODC1: single-cell sequencing (PMID 28457750)
- OST4: single-cell sequencing (PMID 28457750)
- OXA1L: single-cell sequencing (PMID 28457750)
- P3H1: single-cell sequencing (PMID 28457750)
- PABPC1: single-cell sequencing (PMID 28457750)
- PAPSS2: single-cell sequencing (PMID 28457750)
- PAXIP1-AS2: single-cell sequencing (PMID 28457750)
- PBX1: single-cell sequencing (PMID 28457750)
- PCCB: single-cell sequencing (PMID 28457750)
- PDCD4-AS1 (PDCD4 antisense RNA 1): single-cell sequencing (PMID 28457750)
- PDE8A: single-cell sequencing (PMID 28457750)
- PDHX: single-cell sequencing (PMID 28457750)
- PDXDC2P: single-cell sequencing (PMID 28457750)
- PDZD8: single-cell sequencing (PMID 28457750)
- PEG3: single-cell sequencing (PMID 28457750)
- PEPD (peptidase D): single-cell sequencing (PMID 28457750)
- PEX16: single-cell sequencing (PMID 28457750)
- PFN2: single-cell sequencing (PMID 28457750)
- PGK1 (phosphoglycerate kinase 1): single-cell sequencing (PMID 28457750)
- PGRMC1: single-cell sequencing (PMID 28457750)
- PI4K2B: single-cell sequencing (PMID 28457750)
- PI4KB: single-cell sequencing (PMID 28457750)
- PIERCE1: single-cell sequencing (PMID 28457750)
- PIGC: single-cell sequencing (PMID 28457750)
- PIGM: single-cell sequencing (PMID 28457750)
- PIK3CA: single-cell sequencing (PMID 28457750)
- PKDCC: single-cell sequencing (PMID 28457750)
- PKP2: single-cell sequencing (PMID 28457750)
- PLAA: single-cell sequencing (PMID 28457750)
- PLAGL1: single-cell sequencing (PMID 28457750)
- PLCD1: single-cell sequencing (PMID 28457750)
- PLEKHA4: single-cell sequencing (PMID 28457750)
- PLS3: single-cell sequencing (PMID 28457750)
- PLTP: single-cell sequencing (PMID 28457750)
- PMM2: single-cell sequencing (PMID 28457750)
- PNPLA2: single-cell sequencing (PMID 28457750)
- POLR2L: single-cell sequencing (PMID 28457750)
- POLR3B: single-cell sequencing (PMID 28457750)
- POP5: single-cell sequencing (PMID 28457750)
- POR: single-cell sequencing (PMID 28457750)
- PPFIA3: single-cell sequencing (PMID 28457750)
- PPID: single-cell sequencing (PMID 28457750)
- PPP1CC: single-cell sequencing (PMID 28457750)
- PPP1R8: single-cell sequencing (PMID 28457750)
- PPP2R5A: single-cell sequencing (PMID 28457750)
- PRELID3B: reported as SLMO2; single-cell sequencing (PMID 28457750)
- PRICKLE1: single-cell sequencing (PMID 28457750)
- PRKAR2B: single-cell sequencing (PMID 28457750)
- PRKCD: single-cell sequencing (PMID 28457750)
- PRSS23: single-cell sequencing (PMID 28457750)
- PSAT1: single-cell sequencing (PMID 28457750)
- PSMB2: single-cell sequencing (PMID 28457750)
- PTCH2: single-cell sequencing (PMID 28457750)
- PTDSS1: single-cell sequencing (PMID 28457750)
- PTPN6: single-cell sequencing (PMID 28457750)
- PTPN7: single-cell sequencing (PMID 28457750)
- PTRH1: single-cell sequencing (PMID 28457750)
- PTS: single-cell sequencing (PMID 28457750)
- RAB31: single-cell sequencing (PMID 28457750)
- RAB3GAP2: single-cell sequencing (PMID 28457750)
- RAB3IL1: single-cell sequencing (PMID 28457750)
- RABEPK: single-cell sequencing (PMID 28457750)
- RACK1: reported as GNB2L1; single-cell sequencing (PMID 28457750)
- RANBP1: single-cell sequencing (PMID 28457750)
- RASL11B: single-cell sequencing (PMID 28457750)
- RBP1 (retinol binding protein 1): single-cell sequencing (PMID 28457750)
- RBPMS: single-cell sequencing (PMID 28457750)
- RCBTB1: single-cell sequencing (PMID 28457750)
- RIDA: reported as HRSP12; single-cell sequencing (PMID 28457750)
- RIOK1: single-cell sequencing (PMID 28457750)
- RITA1: single-cell sequencing (PMID 28457750)
- RMDN2: single-cell sequencing (PMID 28457750)
- RNF115: single-cell sequencing (PMID 28457750)
- RNF126: single-cell sequencing (PMID 28457750)
- RPL12: single-cell sequencing (PMID 28457750)
- RPL14: single-cell sequencing (PMID 28457750)
- RPL17: single-cell sequencing (PMID 28457750)
- RPL22L1: single-cell sequencing (PMID 28457750)
- RPL27: single-cell sequencing (PMID 28457750)
- RPL29: single-cell sequencing (PMID 28457750)
- RPL35: single-cell sequencing (PMID 28457750)
- RPL6: single-cell sequencing (PMID 28457750)
- RPL7A: single-cell sequencing (PMID 28457750)
- RPP25: single-cell sequencing (PMID 28457750)
- RPS12: single-cell sequencing (PMID 28457750)
- RPS14: single-cell sequencing (PMID 28457750)
- RPS15A: single-cell sequencing (PMID 28457750)
- RPS18: single-cell sequencing (PMID 28457750)
- RPS2: single-cell sequencing (PMID 28457750)
- RPS26: single-cell sequencing (PMID 28457750)
- RPS4Y1: single-cell sequencing (PMID 28457750)
- RPS7: single-cell sequencing (PMID 28457750)
- RPS8: single-cell sequencing (PMID 28457750)
- RRP12: single-cell sequencing (PMID 28457750)
- RRS1: single-cell sequencing (PMID 28457750)
- RSL1D1: single-cell sequencing (PMID 28457750)
- RUVBL1: single-cell sequencing (PMID 28457750)
- S100A13: single-cell sequencing (PMID 28457750)
- S100A4: single-cell sequencing (PMID 28457750)
- S100A6: single-cell sequencing (PMID 28457750)
- SAMD13: single-cell sequencing (PMID 28457750)
- SBDSP1: single-cell sequencing (PMID 28457750)
- SCAMP1-AS1: single-cell sequencing (PMID 28457750)
- SCD5: single-cell sequencing (PMID 28457750)
- SDE2: single-cell sequencing (PMID 28457750)
- SESN3: single-cell sequencing (PMID 28457750)
- SF3A3: single-cell sequencing (PMID 28457750)
- SFXN1: single-cell sequencing (PMID 28457750)
- SHLD2 (shieldin complex subunit 2): reported as FAM35A; single-cell sequencing (PMID 28457750)
- SIGLEC11: single-cell sequencing (PMID 28457750)
- SIRT5: single-cell sequencing (PMID 28457750)
- SKP2: single-cell sequencing (PMID 28457750)
- SLC16A7: single-cell sequencing (PMID 28457750)
- SLC23A2: single-cell sequencing (PMID 28457750)
- SLC25A22: single-cell sequencing (PMID 28457750)
- SLC26A6: single-cell sequencing (PMID 28457750)
- SLC29A3: single-cell sequencing (PMID 28457750)
- SLC2A1: single-cell sequencing (PMID 28457750)
- SLC31A2: single-cell sequencing (PMID 28457750)
- SLC39A11: single-cell sequencing (PMID 28457750)
- SLC39A8: single-cell sequencing (PMID 28457750)
- SLC7A2: single-cell sequencing (PMID 28457750)
- SLF1: reported as ANKRD32; single-cell sequencing (PMID 28457750)
- SLIT2: single-cell sequencing (PMID 28457750)
- SMG9: single-cell sequencing (PMID 28457750)
- SNHG16 (small nucleolar RNA host gene 16): single-cell sequencing (PMID 28457750)
- SNHG17 (small nucleolar RNA host gene 17): single-cell sequencing (PMID 28457750)
- SNHG29: reported as LRRC75A-AS1; single-cell sequencing (PMID 28457750)
- SPIDR: single-cell sequencing (PMID 28457750)
- spt8: reported as SEP9; single-cell sequencing (PMID 28457750)
- SRSF8: single-cell sequencing (PMID 28457750)
- SS18L1: single-cell sequencing (PMID 28457750)
- STAG3L2: single-cell sequencing (PMID 28457750)
- STAR: single-cell sequencing (PMID 28457750)
- STAT1: single-cell sequencing (PMID 28457750)
- STEAP1: single-cell sequencing (PMID 28457750)
- SULF2: single-cell sequencing (PMID 28457750)
- SURF6: single-cell sequencing (PMID 28457750)
- SUSD4 (sushi domain containing 4): single-cell sequencing (PMID 28457750)
- TACO1: single-cell sequencing (PMID 28457750)
- TADA2B (transcriptional adaptor 2B): single-cell sequencing (PMID 28457750)
- TATDN2 (TatD DNase domain containing 2): single-cell sequencing (PMID 28457750)
- TET1: single-cell sequencing (PMID 28457750)
- TGFBI (transforming growth factor beta induced): single-cell sequencing (PMID 28457750)
- TGFBR3: single-cell sequencing (PMID 28457750)
- THNSL1: single-cell sequencing (PMID 28457750)
- TIMM13: single-cell sequencing (PMID 28457750)
- TIMM23: single-cell sequencing (PMID 28457750)
- TLE1: single-cell sequencing (PMID 28457750)
- TLN2 (talin 2): single-cell sequencing (PMID 28457750)
- TMEM14B: single-cell sequencing (PMID 28457750)
- TMEM254-AS1: single-cell sequencing (PMID 28457750)
- TMEM69: single-cell sequencing (PMID 28457750)
- TOE1: single-cell sequencing (PMID 28457750)
- TOR2A: single-cell sequencing (PMID 28457750)
- TPD52L1: single-cell sequencing (PMID 28457750)
- TPP2: single-cell sequencing (PMID 28457750)
- TRIP10 (thyroid hormone receptor interactor 10): single-cell sequencing (PMID 28457750)
- TSGA10: single-cell sequencing (PMID 28457750)
- TSHZ1: single-cell sequencing (PMID 28457750)
- TSPAN9: single-cell sequencing (PMID 28457750)
- TTC33: single-cell sequencing (PMID 28457750)
- TUBE1 (tubulin epsilon 1): single-cell sequencing (PMID 28457750)
- TXN: single-cell sequencing (PMID 28457750)
- UAP1: single-cell sequencing (PMID 28457750)
- UCHL3: single-cell sequencing (PMID 28457750)
- UPF3A: single-cell sequencing (PMID 28457750)
- UPRT: single-cell sequencing (PMID 28457750)
- UQCC5: single-cell sequencing (PMID 28457750)
- UTP15: single-cell sequencing (PMID 28457750)
- VEGFA: single-cell sequencing (PMID 28457750)
- VPS16: single-cell sequencing (PMID 28457750)
- VTI1B: single-cell sequencing (PMID 28457750)
- WDR19: single-cell sequencing (PMID 28457750)
- WDR41: single-cell sequencing (PMID 28457750)
- WDR5: single-cell sequencing (PMID 28457750)
- WDR5B: single-cell sequencing (PMID 28457750)
- WFDC1: single-cell sequencing (PMID 28457750)
- XYLT2: single-cell sequencing (PMID 28457750)
- ZCCHC7: single-cell sequencing (PMID 28457750)
- ZCCHC9: single-cell sequencing (PMID 28457750)
- ZKSCAN4 (zinc finger with KRAB and SCAN domains 4): single-cell sequencing (PMID 28457750)
- ZNF275: single-cell sequencing (PMID 28457750)
- ZNF385D: single-cell sequencing (PMID 28457750)
- ZNF397: single-cell sequencing (PMID 28457750)
- ZNF398: single-cell sequencing (PMID 28457750)
- ZNF582: single-cell sequencing (PMID 28457750)
- ZNF587: single-cell sequencing (PMID 28457750)
- ZNF83 (zinc finger protein 83): single-cell sequencing (PMID 28457750)
- ZRANB3: single-cell sequencing (PMID 28457750)
- ZUP1 (zinc finger containing ubiquitin peptidase 1): reported as ZUFSP; single-cell sequencing (PMID 28457750)

Cell type: Leydig cell, Fetal gonad
Cell Ontology: CL:0000178
Papers: Single-Cell RNA-Seq Analysis Maps Development of Human Germline Cells and Gonadal Niche Interactions. Cell stem cell 2017 (PMID 28457750)
